# PD226642

Organism: Homo sapiens
Source: Probes & Drugs

Targets (5):
- CTDSP1 (CTD small phosphatase 1): biochemical pActivity 5.43
- DUSP3 (dual specificity phosphatase 3): biochemical pActivity 5.37
- KMT2A (lysine methyltransferase 2A): biochemical pActivity 4.15
- POLB (DNA polymerase beta): biochemical pActivity 4.15
- PTPN11 (protein tyrosine phosphatase non-receptor type 11): biochemical pActivity 5.49
